# gga-miR-1742

Organism: Gallus gallus
Source: miRDB v6.0
Method: targets predicted by MirTarget, scored from 50 to 100; a score above 80 is most likely real

Predicted targets, score 80 to 90 (3):
LOC107055396, ASIC1, MITF
